# PMC7877913-elife-59629-supp1.xlsx-CG SSI2SD rNSM 0 125-SON List 101 Out Of 723 SON

Organism: Homo sapiens
Source: Enrichr library Rummagene transcription factors
Set type: gene sets mined from supplementary tables of open-access papers
Resource: https://rummagene.com/

Genes (101):
ZNRF3, MEN1, APC, RNF43, CTNND1, NCOR1, KDM5A, CCR7, PPM1D, ATM, AXIN1, CCR4, PBRM1, PMS1, NF1, FOXP1, PHF6, BRCA2, WT1, MLH1, ARID1B, CTCF, CRTC1, PRKAR1A, NBN,
PPP6C, VHL, ATRX, CDKN2A, STAG2, BRCA1, FAS, KMT2C, RPL22, CASP8, LARP4B, STAT5B, PIK3R1, HNF1A, TCF7L2, SMARCA4, ASXL1, ACVR2A, TET2, ARID1A, ASXL2, BIRC3, BCL9L, STK11, QKI,
CDK12, CDKN1A, SETD2, CCDC6, TSC1, CYLD, MAP2K4, RBM10, KDM5C, AMER1, ZMYM3, PTCH1, TP53, RB1, JAK1, NOTCH1, MAX, ZRSR2, DAXX, SMAD2, MSH2, CDKN1B, FBXW7, NOTCH2, CEBPA,
RUNX1, CCND3, ZRSR2P1, BCOR, CDH1, RAD21, KDM6A, SMARCB1, SMARCD1, CDC73, NF2, FAT1, B2M, MSH6, UBR5, TGFBR2, EP300, SMAD4, KMT2D, CREBBP, BAP1, BCORL1, CD79A, ARID2, PTEN,
AXIN2

Study: PMC7877913
